ADAM32
Homo sapiens, Enrichr library BioPlex 2017

Set type: proteins that physically interact with the named protein or belong to its complex
Resource: http://bioplex.hms.harvard.edu/

Genes (21):
- ADAM9 (ADAM metallopeptidase domain 9)
- ADAMTS1 (ADAM metallopeptidase with thrombospondin type 1 motif 1)
- ASPHD2 (aspartate beta-hydroxylase domain containing 2)
- BCL2L11 (BCL2 like 11)
- CYP27C1 (cytochrome P450 family 27 subfamily C member 1)
- GAS6 (growth arrest specific 6)
- GPHRA (golgi pH regulator A)
- INTS4 (integrator complex subunit 4)
- IQCB1 (IQ motif containing B1)
- ITGA5 (integrin subunit alpha 5)
- JAG2 (jagged canonical Notch ligand 2)
- KTN1 (kinectin 1)
- LCLAT1 (lysocardiolipin acyltransferase 1)
- MAN1A2 (mannosidase alpha class 1A member 2)
- MAP2K7 (mitogen-activated protein kinase kinase 7)
- METTL9 (methyltransferase 9, His-X-His N1(pi)-histidine)
- NOTCH3 (notch receptor 3)
- PLXNA2 (plexin A2)
- POMGNT1 (protein O-linked mannose N-acetylglucosaminyltransferase 1 (beta 1,2-))
- PRORP (protein only RNase P catalytic subunit)
- STAT5B (signal transducer and activator of transcription 5B)
